Organism: Danio rerio
Source: Alliance of Genome Resources disease annotations
Evidence codes: IEA electronic annotation

Associated genes (11):
- mycb (MYC proto-oncogene, bHLH transcription factor b): implicated via orthology, IEA based on MYC (Hsa)
- nefla (neurofilament light chain a): marker via orthology, IEA based on NEFL (Hsa)
- ccr11.1 (chemokine (C-C motif) receptor 11.1): marker via orthology, IEA based on Ccr2 (Rno)
- ptgs2b (prostaglandin-endoperoxide synthase 2b): marker via orthology, IEA based on PTGS2 (Hsa)
- zgc:65894 (zgc:65894): implicated via orthology, IEA based on Tubb4a (Rno)
- mbpb (myelin basic protein b): implicated via orthology, IEA based on Mbp (Rno)
- ptgs2a (prostaglandin-endoperoxide synthase 2a): marker via orthology, IEA based on PTGS2 (Hsa)
- nkx2.2a (NK2 homeobox 2a): marker via orthology, IEA based on Nkx2-2 (Rno)
- myca (MYC proto-oncogene, bHLH transcription factor a): implicated via orthology, IEA based on MYC (Hsa)
- s100b (S100 calcium binding protein, beta (neural)): implicated via orthology, IEA based on S100b (Rno)
- neflb (neurofilament light chain b): marker via orthology, IEA based on NEFL (Hsa)

Further genes annotated to more specific terms (223):
cacna1ba, polr1c, prf1.6, pmp22a, atp11a, grnb, hcrt, ptprc, cd28, cd59a, ctsbb, tlr4ba, chia.3, tap2t, acana, gc, mt-nd2, hdac1, h6pd, mecr, tmem163b, mmp19, nod2, havcr1, phactr2,
polr3k, ngfrb, col1a1a, slc11a2, pmp22b, chia.5, il17a/f3, aimp1a, nog3, vdra, cldn11a, tap2c, zgc:123107, m17, serpine1, apoa1b, agt, mhc2dcb, ctssl, nog1, si:cabz01093077.1, ly97.2, apoc2, aimp2, rgma,
cfh, apoa4b.3, b4galt6, tap2a, mhc2dgb, gstp1.2, kif1b, malb, hepacamb, jag1a, tnfb, cfhl1, rhoab, galca, cacna1bb, tmem163a, vps11, gstt1b, cd86, il4r.1, arsa, gstt1a, pla2g7, psap, mag,
mhc2dga, il21r.1, ccl35.1, gstm.1, cfhl2, gjc2, igf2b, si:busm1-194e12.8, aqp1a.1, ccl38.6, mhc2d8.45b1, gdnfa, cxcl8b.3, kif5ab, prf1.7, clec16a, irf5, cnp, ifng1, gprc5bb, acanb, plp1b, pvrl2l, cldn11b, fas,
ndufs2, il21r.2, ifnphi3, apoa4b.2, prf1.9, il4, chia.2, ngfra, igfbp3, ctss1, degs1, gdnfb, shhb, prkn, hspd1, klc1b, il21, ciita, mala.1, sh2d7, psmb9b, ccr2, ctss2.1, hycc1, slc35b2,
cav1, il1b, adipoqb, polr3b, gprc5ba, cxcl8a, grm8b, apoa4b.1, apoa4a, il13, cd40, il23r, prf1.3, polr1a, mlc1, cmpk2, pycr1b, mt-atp6, gstp1.1, tmem106bb, slc25a12, ptpn22, cspg4, prf1.1, tnfrsf1a,
prf1.2, mbpa, psmb9a, rhoaa, igf2a, cxcl8b.1, rars1, chia.4, tmem63a, col1a1b, im:7151449, mt-nd1, mmp9, aire, rnf220a, gstm.2, aimp1b, galcb, b4galt5, grna, mhc2daa, spp1, cst3, rhoac, ly97.3,
cd36, bdnf, polg, tmem106ba, tnfa, shha, lrch1, hepacama, mmp30, si:ch211-226m16.2, pycr1a, mhc2dbb, ufm1, il6, gabra3, polr3a, hikeshi, ctsba, klc1a, vdrb, edn1, prf1.5, faslg, ctss2.2, jag1b,
hspa8, chia.1, eprs1, gli1, sox2, ccl38.1, mhc2dab, grm8a, ache, kif5aa, ccl35.2, rnf220b, plp1a, aqp4, padi2, adipoqa, hsp90ab1, aqp1a.2, ifng1r, mala.2, rhocb, apoa1a, il17a/f1

Disease: demyelinating disease
A central nervous system disease that is characterized by damage to the myelin sheath present around nerve axons.
Identifier: DOID:3213
Synonyms: Clinically Isolated CNS Demyelinating Syndrome; demyelinating diseases; Demyelinating Disorder; Demyelinating Disorders; Demyelination; Demyelinations
Parent terms: is a neurodegenerative disease
Child terms with annotated genes: polyradiculoneuropathy (16); central pontine myelinolysis (3); progressive multifocal leukoencephalopathy (2); Demyelinating Autoimmune Diseases, CNS (176); Hereditary Central Nervous System Demyelinating Diseases (49)
